# hsa-miR-6825-3p

Organism: Homo sapiens
Source: DIANA-TarBase v9

Targets supported by HITS-CLIP (57):
ATP2B4, ATXN2L, BRPF1, CENPF, CEP120, CLPTM1, CNKSR2, CPEB4, CUL2, CYP26B1, DPP8, DSCAML1, ECPAS, ENDOD1, ENSG00000283761, ENSG00000285991, FARSB, FBXO38, GATAD2B, GFOD1, HERC4, LNPK, LRP11, LRP6, MAGEH1,
MAP1LC3B, MAP2K1, MEIS2, MKRN2, NECAP1, NFKB1, NRG3, NUP205, OSBPL6, PARD3, PCBP2, PCDH19, PCDH7, PDE2A, PGM2, PIP4K2C, PLXNB2, PPP2R3C, PRODH, PSMA7, RELA, SLC4A7, SLC71A1, SOS1, TMED7,
TMED7-TICAM2, TRUB1, WDR1, WDR36, ZBTB7A, ZFR, ZFY
